POLR2F
Homo sapiens, miEAA, miRTarBase mature

microRNAs (59):
- hsa-miR-6893-5p
- hsa-miR-6846-5p
- hsa-miR-6797-5p
- hsa-miR-26b-5p
- hsa-miR-1207-5p
- hsa-miR-4756-5p
- hsa-miR-6511a-5p
- hsa-miR-6722-3p
- hsa-miR-4676-5p
- hsa-miR-3665
- hsa-miR-200c-5p
- hsa-miR-4510
- hsa-miR-1249-5p
- hsa-miR-7106-5p
- hsa-miR-6820-3p
- hsa-miR-4736
- hsa-miR-6130
- hsa-miR-378a-5p
- hsa-miR-486-3p
- hsa-miR-550a-3p
- hsa-miR-6810-5p
- hsa-miR-1910-3p
- hsa-miR-134-5p
- hsa-miR-3164
- hsa-miR-6129
- hsa-miR-6806-5p
- hsa-miR-1296-5p
- hsa-miR-765
- hsa-miR-2682-5p
- hsa-miR-4488
- hsa-miR-940
- hsa-miR-3191-3p
- hsa-miR-6133
- hsa-miR-6721-5p
- hsa-miR-4779
- hsa-miR-6127
- hsa-miR-4652-5p
- hsa-miR-4695-5p
- hsa-miR-3118
- hsa-miR-4763-3p
- hsa-miR-4739
- hsa-miR-199b-5p
- hsa-miR-6808-5p
- hsa-miR-1237-5p
- hsa-miR-1321
- hsa-miR-3663-5p
- hsa-miR-320a-3p
- hsa-miR-3144-5p
- hsa-miR-199a-5p
- hsa-miR-505-5p
- hsa-miR-449c-5p
- hsa-miR-34b-5p
- hsa-miR-4777-3p
- hsa-miR-575
- hsa-miR-1909-3p
- hsa-miR-4697-5p
- hsa-miR-6848-5p
- hsa-miR-4266
- hsa-miR-4302
